GO term: cytokine binding
Species: Bos taurus
Database: Gene Ontology annotations
Description: Binding to a cytokine, any of a group of proteins that function to control the survival, growth and differentiation of tissues and cells, and which have autocrine and paracrine activity.
Identifier: GO:0019955
Parent terms: is a protein binding
Child terms with annotated genes: interleukin-33 binding (1); chemokine binding (24); interferon binding (2); interleukin-1 binding (4); interleukin-11 binding (2); interleukin-12 binding (2); interleukin-2 binding (3); interleukin-6 binding (2); macrophage migration inhibitory factor binding (1); BMP binding (15); interleukin-18 binding (2); interleukin-16 binding (1); interleukin-20 binding (2); interleukin-22 binding (1); interleukin-23 binding (2); tumor necrosis factor binding (5); transforming growth factor beta binding (11); granulocyte colony-stimulating factor binding (1); ciliary neurotrophic factor binding (1)
Aspect: molecular function
Evidence codes: IBA biological aspect of ancestor; IEA electronic annotation; ISS sequence or structural similarity

Genes annotated directly (3):
- CD74 (CD74 molecule): contributes to, IEA | enables, IEA
- IL31RA (interleukin 31 receptor A): enables, IBA; IEA
- KIT (KIT proto-oncogene, receptor tyrosine kinase): enables, IEA; ISS

Genes annotated directly: enables, IBA (13):
- CSF2RA (colony stimulating factor 2 receptor subunit alpha)
- GHR (growth hormone receptor)
- IL12RB1 (interleukin 12 receptor subunit beta 1)
- IL12RB2 (interleukin 12 receptor subunit beta 2)
- IL13RA2 (interleukin 13 receptor subunit alpha 2)
- IL23R (interleukin 23 receptor)
- IL2RG (interleukin 2 receptor subunit gamma)
- IL3RA (interleukin 3 receptor subunit alpha)
- IL6ST (interleukin 6 cytokine family signal transducer)
- LEPR (leptin receptor)
- LIFR (LIF receptor subunit alpha)
- LOC529792 (cytokine receptor like factor 2)
- PRLR (prolactin receptor)

Genes annotated directly: enables, IEA (11):
- ADAM17 (ADAM metallopeptidase domain 17)
- BGN (biglycan)
- CRLF1 (cytokine receptor like factor 1)
- CSF1R (colony stimulating factor 1 receptor)
- CXCR4 (C-X-C motif chemokine receptor 4)
- ELANE (elastase, neutrophil expressed)
- IFNAR1 (interferon alpha and beta receptor subunit 1)
- IFNGR1 (interferon gamma receptor 1)
- KDR (kinase insert domain receptor)
- PARK7 (Parkinsonism associated deglycase)
- TNFRSF11A (TNF receptor superfamily member 11a)

Further genes annotated to more specific terms (68):
- IL12B (interleukin 12B)
- IL2RB (interleukin 2 receptor subunit beta)
- IL18R1 (interleukin 18 receptor 1)
- ZFP36 (ZFP36 ring finger protein)
- CCR5 (C-C motif chemokine receptor 5)
- MMP8 (matrix metallopeptidase 8)
- LTBP1 (latent transforming growth factor beta binding protein 1)
- COMP (cartilage oligomeric matrix protein)
- IL6R (interleukin 6 receptor)
- SOST (sclerostin)
- CCR6 (C-C motif chemokine receptor 6)
- CXCR5 (C-X-C motif chemokine receptor 5)
- NBL1 (NBL1, DAN family BMP antagonist)
- IL33R (interleukin 33 receptor)
- TRIM16 (tripartite motif containing 16)
- LOC529196 (C-C chemokine receptor type 1-like)
- LRRC32 (leucine rich repeat containing 32)
- ITGA4 (integrin subunit alpha 4)
- ACKR5 (atypical chemokine receptor 5)
- ACVRL1 (activin A receptor like type 1)
- CD4 (CD4 molecule)
- TNFRSF1A (TNF receptor superfamily member 1A)
- IL22RA1 (interleukin 22 receptor subunit alpha 1)
- IL22RA2 (interleukin 22 receptor subunit alpha 2)
- IL1R2 (interleukin 1 receptor type 2)
- IL1RN (interleukin 1 receptor antagonist)
- XCR1 (X-C motif chemokine receptor 1)
- ACKR4 (atypical chemokine receptor 4)
- CX3CR1 (C-X3-C motif chemokine receptor 1)
- HJV (hemojuvelin BMP co-receptor)
- CER1 (cerberus 1, DAN family BMP antagonist)
- TGFBR3 (transforming growth factor beta receptor 3)
- IL2RA (interleukin 2 receptor subunit alpha)
- CXCR1 (chemokine (C-X-C motif) receptor 1)
- CXCR6 (C-X-C motif chemokine receptor 6)
- CHRD (chordin)
- CSF3R (colony stimulating factor 3 receptor)
- GREM1 (gremlin 1, DAN family BMP antagonist)
- CXCR3 (C-X-C motif chemokine receptor 3)
- ENG (endoglin)
- KLHL20 (kelch like family member 20)
- GDF5 (growth differentiation factor 5)
- CCRL2 (C-C motif chemokine receptor like 2)
- VASN (vasorin)
- TSKU (tsukushi, small leucine rich proteoglycan)
- TWSG1 (twisted gastrulation BMP signaling modulator 1)
- ACVR1 (activin A receptor type 1)
- CCR8 (C-C motif chemokine receptor 8)
- TGFBR1 (transforming growth factor beta receptor 1)
- IL18BP (interleukin 18 binding protein)
- ACKR3 (atypical chemokine receptor 3)
- CCR7 (C-C motif chemokine receptor 7)
- FGF2 (fibroblast growth factor 2)
- UCMA (upper zone of growth plate and cartilage matrix associated)
- CHRDL1 (chordin like 1)
- CXCR2 (C-X-C motif chemokine receptor 2)
- WFIKKN2 (WAP, follistatin/kazal, immunoglobulin, kunitz and netrin domain containing 2)
- IL20RA (interleukin 20 receptor subunit alpha)
- BMPR1B (bone morphogenetic protein receptor type 1B)
- HAX1 (HCLS1 associated protein X-1)
- ITGB1 (integrin subunit beta 1)
- TRAF2 (TNF receptor associated factor 2)
- CCR3 (C-C motif chemokine receptor 3)
- ACKR1 (atypical chemokine receptor 1)
- SOSTDC1 (sclerostin domain containing 1)
- ACKR2 (atypical chemokine receptor 2)
- BMPR2 (bone morphogenetic protein receptor type 2)
- TMC8 (transmembrane channel like 8)
